Relations of Homo sapiens TWF1 in curated interaction databases, through Pathway Commons

TWF1 interacts with ABCE1 (BioGRID) [PMID 25659154]; ACTB (IntAct/BioGRID) [PMID 26496610, 34079125, 35271311]; ACTC1 (BioGRID) [PMID 30890647]; ACTG1 (BioGRID) [PMID 35271311]; ACTR10 (IntAct/BioGRID) [PMID 20360068, 32707033]; ACTR1A (IntAct/BioGRID) [PMID 20360068, 34079125]; ACTR1B (IntAct/BioGRID) [PMID 20360068, 32707033]; ACTR2 (IntAct/BioGRID) [PMID 32707033]; ACTR3 (IntAct/BioGRID) [PMID 32707033]; ADSL (BioGRID) [PMID 22863883]; AHCY (IntAct) [PMID 28877994]; AIMP1 (BioGRID) [PMID 26344197]; AIMP2 (BioGRID) [PMID 26344197]; ANLN (IntAct/BioGRID) [PMID 26496610, 31586073]; APP (BioGRID) [PMID 21832049]; ARHGAP11A (BioGRID) [PMID 35271311]; ARPC1B (IntAct/BioGRID) [PMID 32707033]; ARPC4 (IntAct/BioGRID) [PMID 32707033]; ATG16L1 (BioGRID) [PMID 30196744]; ATP6V1G1 (BioGRID) [PMID 35831314]; BASP1 (IntAct/BioGRID) [PMID 32707033]; BCL7C (IntAct/BioGRID) [PMID 28514442]; BMI1 (IntAct) [PMID 34316702]; BPIFA1 (BioGRID) [PMID 33961781]; BPIFB1 (BioGRID) [PMID 33961781].
TWF1 interacts with BTF3 (BioGRID) [PMID 33644029]; BTK (IntAct/BioGRID) [PMID 21080425]; CALD1 (BioGRID) [PMID 35271311]; CAP1 (IntAct/BioGRID) [PMID 32707033]; CAP2 (IntAct/BioGRID) [PMID 32707033]; CAPZA1 (IntAct/BioGRID) [PMID 20360068, 32707033]; CAPZA2 (IntAct/BioGRID) [PMID 26496610, 32707033]; CAPZB (IntAct/BioGRID) [PMID 32707033, 35271311]; CARMIL1 (IntAct) [PMID 20360068]; CCP110 (IntAct) [PMID 18694559]; CD2AP (IntAct) [PMID 20360068, 20697350]; CDC5L (IntAct/BioGRID) [PMID 20467437]; CDC7 (IntAct/BioGRID) [PMID 32707033]; CDH1 (BioGRID) [PMID 25468996]; CDK9 (BioGRID) [PMID 26209609]; CFL1 (BioGRID) [PMID 35271311]; CFTR (IntAct) [PMID 31324722, 36012204]; CHMP4B (BioGRID) [PMID 31586073]; CIAPIN1 (BioGRID) [PMID 26344197]; CLEC4D (BioGRID) [PMID 34709727]; CLEC4E (BioGRID) [PMID 34709727]; CNOT1 (IntAct) [PMID 20360068]; COPS5 (BioGRID) [PMID 31950832]; CORO1C (IntAct/BioGRID) [PMID 32707033]; CSE1L (BioGRID) [PMID 22939629].
TWF1 interacts with CSNK2B (IntAct/BioGRID) [PMID 32296183]; CTSB (BioGRID) [PMID 34709727]; CTSS (BioGRID) [PMID 34709727]; CTTN (IntAct/BioGRID) [PMID 28877994, 35271311]; CUL9 (BioGRID) [PMID 31343991]; DAPK1 (IntAct/BioGRID) [PMID 25852190, 32707033]; DBN1 (IntAct/BioGRID) [PMID 26496610, 32707033]; DCPS (BioGRID) [PMID 29478914]; DCTN1 (IntAct/BioGRID) [PMID 20360068, 32707033]; DCTN2 (IntAct/BioGRID) [PMID 20360068, 32707033]; DCTN3 (IntAct) [PMID 20360068]; DCTN4 (IntAct/BioGRID) [PMID 20360068, 32707033]; DCTN6 (IntAct) [PMID 20360068]; DDX24 (BioGRID) [PMID 35864588]; DDX39A (BioGRID) [PMID 32393512]; DIS3 (BioGRID) [PMID 22863883]; DLD (IntAct/BioGRID) [PMID 29128334]; DMBT1 (BioGRID) [PMID 33961781]; DPP4 (BioGRID) [PMID 34709727]; EEF1E1 (BioGRID) [PMID 26344197]; EGFR (IntAct/BioGRID) [PMID 35384245]; ESR1 (IntAct/BioGRID) [PMID 31527615]; FBXO25 (BioGRID) [PMID 23940030]; FBXW8 (BioGRID) [PMID 31343991]; FLNA (IntAct/BioGRID) [PMID 26496610].
TWF1 interacts with GBF1 (BioGRID) [PMID 31519766]; GNB1 (IntAct/BioGRID) [PMID 32707033]; GNB2 (IntAct/BioGRID) [PMID 32707033]; GNG12 (IntAct/BioGRID) [PMID 32707033]; HDAC6 (BioGRID) [PMID 35676659]; HNRNPF (BioGRID) [PMID 26344197]; HSPA1A (BioGRID) [PMID 32687490]; HSPA1B (BioGRID) [PMID 32687490]; HSPA7 (BioGRID) [PMID 32687490]; ICAM1 (IntAct/BioGRID) [PMID 28514442]; IFITM1 (BioGRID) [PMID 34709727]; IFITM3 (BioGRID) [PMID 34709727]; IKBKE (IntAct) [PMID 17353931]; INA (IntAct/BioGRID) [PMID 32707033]; IPO9 (BioGRID) [PMID 22863883]; IQGAP1 (IntAct/BioGRID) [PMID 26496610]; JCHAIN (BioGRID) [PMID 33961781]; KCTD12 (BioGRID) [PMID 28869606]; KIF20A (BioGRID) [PMID 31586073]; KIF5B (BioGRID) [PMID 22939629]; L1TD1 (IntAct) [PMID 25702638]; LIMA1 (IntAct/BioGRID) [PMID 26496610, 32707033]; LTF (BioGRID) [PMID 33961781]; LYZ (BioGRID) [PMID 33961781]; MAPT (IntAct) [PMID 35063084].
TWF1 interacts with MCTS1 (BioGRID) [PMID 22863883]; MTCL1 (IntAct) [PMID 20360068]; MUC5AC (BioGRID) [PMID 33961781]; MUC5B (BioGRID) [PMID 33961781]; MYC (BioGRID) [PMID 35013218]; MYH9 (IntAct/BioGRID) [PMID 26496610]; MYO18A (IntAct/BioGRID) [PMID 26496610]; MYO19 (IntAct/BioGRID) [PMID 26496610]; MYO1C (IntAct/BioGRID) [PMID 26496610, 32707033]; NAA40 (BioGRID) [PMID 33916271]; NAPA (IntAct) [PMID 28877994]; NAPG (IntAct) [PMID 28877994]; NCDN (BioGRID) [PMID 35831314]; NMRAL1 (BioGRID) [PMID 31796584]; NOD2 (IntAct/BioGRID) [PMID 30833792]; NTRK1 (BioGRID) [PMID 25921289]; NUP98 (BioGRID) [PMID 35831314]; NUPR1 (BioGRID) [PMID 32780723]; PALS1 (IntAct) [PMID 28514442]; PHGDH (IntAct) [PMID 28877994]; PIGR (BioGRID) [PMID 33961781]; PLEKHA4 (BioGRID) [PMID 31091453]; PLEKHA7 (IntAct) [PMID 28877994]; PLEKHO2 (IntAct) [PMID 20360068]; PLK4 (BioGRID) [PMID 27872092].
TWF1 interacts with PPIA (BioGRID) [PMID 33961781]; PPIB (BioGRID) [PMID 33961781]; PPP1CB (IntAct/BioGRID) [PMID 26496610]; PRICKLE3 (IntAct/BioGRID) [PMID 26496610]; PRKN (BioGRID) [PMID 35256949]; PRMT1 (BioGRID) [PMID 34728620]; PRNP (BioGRID) [PMID 36543142]; PRPS1 (BioGRID) [PMID 22939629]; PSMD10 (BioGRID) [PMID 33961781]; RAB11A (BioGRID) [PMID 37232246]; RAB25 (BioGRID) [PMID 37232246]; RAD18 (BioGRID) [PMID 27377895]; RASA1 (IntAct/BioGRID) [PMID 31980649]; RHOBTB2 (BioGRID) [PMID 31871319]; RHOV (BioGRID) [PMID 31871319]; RPN1 (IntAct) [PMID 28877994]; RPRD1B (IntAct) [PMID 28877994]; RPSA (IntAct) [PMID 28877994]; RRBP1 (IntAct) [PMID 28877994]; RSPRY1 (IntAct) [PMID 28877994]; SAFB (IntAct) [PMID 28877994]; SCARB2 (IntAct/BioGRID) [PMID 30833792]; SCIN (IntAct/BioGRID) [PMID 32707033]; SDC4 (IntAct) [PMID 28877994]; SEC13 (IntAct) [PMID 28877994].
TWF1 interacts with SEC23A (IntAct) [PMID 28877994]; SEC23B (IntAct) [PMID 28877994]; SEC24C (IntAct) [PMID 28877994]; SEH1L (IntAct) [PMID 28877994]; SEMA7A (IntAct) [PMID 28877994]; SEPHS1 (IntAct) [PMID 28877994]; SEPTIN2 (IntAct) [PMID 28877994]; SEPTIN7 (IntAct) [PMID 28877994]; SERPINA3 (BioGRID) [PMID 33961781]; SERPINH1 (IntAct) [PMID 28877994]; SET (IntAct) [PMID 28877994]; SETD1A (IntAct) [PMID 28877994]; SF1 (IntAct) [PMID 28877994]; SFPQ (IntAct) [PMID 28877994]; SGF29 (IntAct) [PMID 28877994]; SGTA (IntAct) [PMID 28877994]; SH3BGRL (IntAct/BioGRID) [PMID 31980649]; SH3GL1 (IntAct) [PMID 28877994]; SH3KBP1 (IntAct) [PMID 20360068, 28877994]; SHKBP1 (IntAct) [PMID 28877994]; SIPA1L3 (IntAct) [PMID 28877994]; SLBP (IntAct) [PMID 28877994]; SMARCB1 (IntAct/BioGRID) [PMID 34591612]; SMN1 (IntAct) [PMID 28877994]; SMN2 (IntAct) [PMID 28877994].
TWF1 interacts with SMTN (IntAct) [PMID 28877994]; SNRNP70 (IntAct) [PMID 28877994]; SNW1 (IntAct/BioGRID) [PMID 20467437, 28877994]; SNX9 (IntAct) [PMID 28877994]; SORBS1 (IntAct) [PMID 28877994]; SORBS2 (IntAct) [PMID 28877994]; SPINT1 (IntAct) [PMID 28877994]; SPTAN1 (IntAct) [PMID 28877994]; SPTBN1 (IntAct) [PMID 28877994]; SQSTM1 (IntAct/BioGRID) [PMID 28877994, 32707033]; SRC (IntAct) [PMID 28877994]; SRRM2 (IntAct) [PMID 28877994]; SRRT (IntAct) [PMID 28877994]; SSR1 (IntAct) [PMID 28877994]; STOML2 (IntAct) [PMID 28877994]; STON2 (IntAct) [PMID 28877994]; STYX (BioGRID) [PMID 27432908]; SYNPO (IntAct/BioGRID) [PMID 26496610]; TFRC (BioGRID) [PMID 34709727]; TIGAR (IntAct/BioGRID) [PMID 28514442, 33961781]; TMOD3 (IntAct/BioGRID) [PMID 32707033]; TMPRSS2 (BioGRID) [PMID 34709727]; TNF (BioGRID) [PMID 27545878]; TNKS1BP1 (IntAct) [PMID 20360068]; TPX2 (BioGRID) [PMID 22939629].
TWF1 interacts with TRIM67 (BioGRID) [PMID 36215168]; TRMT1 (BioGRID) [PMID 22939629]; TUBB (BioGRID) [PMID 34079125]; TXNDC5 (BioGRID) [PMID 22939629]; UBA3 (BioGRID) [PMID 22939629]; UBE2A (BioGRID) [PMID 22939629]; UBXN1 (BioGRID) [PMID 22939629]; UFL1 (BioGRID) [PMID 32807901]; UNC45A (BioGRID) [PMID 22939629]; USP14 (BioGRID) [PMID 30425250]; USP28 (BioGRID) [PMID 22939629]; USP5 (BioGRID) [PMID 22863883]; VIM (BioGRID) [PMID 34079125]; WARS1 (BioGRID) [PMID 22863883]; WASHC2A (IntAct) [PMID 20360068]; WASHC2C (IntAct) [PMID 20360068]; WASHC4 (IntAct) [PMID 20360068]; WASHC5 (IntAct) [PMID 20360068]; XPNPEP1 (BioGRID) [PMID 22939629]; XRCC1 (BioGRID) [PMID 33961781]; YAP1 (BioGRID) [PMID 25796446]; YWHAG (IntAct/BioGRID) [PMID 36931259]; ZBED1 (BioGRID) [PMID 22939629]; ZBTB18 (IntAct) [PMID 35800763]; ZG16B (BioGRID) [PMID 33961781].